amino acid transport complex
Canis lupus familiaris, Gene Ontology annotations

A heteromeric protein complex consisting of a multi-transmembrane spanning subunit (the light chain) and a type II glycoprotein subunit (the heavy chain) that functions to transport amino acids across a plasma membrane.

Identifier: GO:1990184
Parent terms: is a plasma membrane protein complex
Aspect: cellular component
Evidence codes: IEA electronic annotation

Genes annotated directly (2):
- SLC7A5 (solute carrier family 7 member 5): part of, IEA
- SLC3A2 (solute carrier family 3 member 2): part of, IEA
